Gene set: PTER
Species: Homo sapiens
Database: Harmonizome dataset Pathway Commons Protein-Protein Interactions
Description: phosphotriesterase related.  (NCBI Entrez Gene Database, 9317)
Link: http://www.ncbi.nlm.nih.gov/gene/9317
Set type: interacting protein
Association: protein-protein associations from low-throughput or high-throughput protein-protein interaction data
Measurement: association by data aggregation

Genes (235):
NADSYN1, G6PD, SMG1, MYO1B, CBS, SEPTIN2, ENO1, COPS6, EHD1, PDXK, TPM3, UBC, BAG6, PLCD3, COPS2, CES2, IPO4, AGR2, TP53I3, PPIB, FASN, PFKL, ESYT1, ELMO1, SET,
TLN1, CYFIP1, GNE, PKM, PDIA3, VSNL1, C11orf58, FLNC, MROH1, OSBP, RAB5C, ACTG1, SGTA, AIMP1, OLA1, COPB1, FNTB, ST13P4, RAC2, CAPZA2, CFL1, STARD10, ACSL4, CUL4A, TRIM28,
COPG1, LDHA, XRCC5, PCBP1, XPO1, UBXN1, CUL3, SEPTIN9, SUPT16H, PRDX1, UBE2O, EZR, PFKM, SRP68, MYO1E, COPS5, GDI1, ARF1, PFKFB2, FUBP1, TALDO1, SPTAN1, HMGB1, DNM2, FANCD2,
RAB11B, AP3S1, NEDD8, COPZ1, COASY, STRN3, MAP7, PDCD6, STAT1, TKFC, AP1B1, MX1, PLIN3, COPS8, SRP72, DSTN, NPM1, VPS35, IPO5, TTC39B, DRG1, LTN1, ATP6V1B2, CASP3, FIG4,
CLTA, SRP14, COPA, MVB12A, EFHD2, RCC2, MYO1C, GPN1, TMPO, ATP6V1H, ZW10, CUL2, MINPP1, ARCN1, TNPO1, WDR11, ANXA11, IQGAP1, PRKDC, DYNC1H1, MYO6, COPS7B, TPT1, SNX2, SUMO1,
LASP1, ACTA2, TAGLN2, RACK1, COPS7A, ALYREF, RSU1, COG6, XPO5, FANCI, RAB11A, DNAAF5, BZW1, ECPAS, MAPK3, RAB7A, COG4, PPP2R1A, SEC23A, FLNB, MYL6B, BABAM2, CD9, PRPS2, BZW2,
PYGB, ACTN1, GLMN, NTPCR, CAPZA1, ARHGAP1, EXOC4, PPIA, RAB10, CAND1, MYH14, ARFGEF2, PAICS, SCP2, MYH11, ANXA7, COPS4, XPO7, PLS1, FLNA, LAP3, RAB5B, ANPEP, KLC4, PIP4K2C,
CAPZB, CAPG, OXSR1, UBQLN1, GPA33, COG1, CLTC, PHGDH, MYL12B, ACTB, VAC14, IQGAP3, CSE1L, XPOT, STAT3, MSN, PCNA, HUWE1, NCKAP1, ASAH1, EPB41L2, ACACA, CCDC22, SERPINB1, RAN,
DTYMK, ACSS2, KIF5B, MYO1F, ANXA2, PLA2G4A, NEDD4, COPS3, UNC45A, RAC1, SPTBN1, LGALS4, IQGAP2, SERBP1, CLTCL1, MYL6, MAPK8, BPNT1, ILF3, COPG2, UBA1, MYH9, ARRB1, KPNB1, DCTN2,
PFKP, PRKCA, ARHGDIB, GAPDH, SERPINB6, NAP1L1, COPB2, PLEK2, SEPTIN7, KNTC1
